GO term: negative regulation of sperm capacitation
Species: Mus musculus
Database: Gene Ontology annotations
Description: Any process that stops, prevents or reduces the frequency, rate or extent of sperm capacitation.
Identifier: GO:1902491
Synonyms: down regulation of sperm capacitation; down-regulation of sperm capacitation; downregulation of sperm capacitation
Parent terms: is a negative regulation of multicellular organismal process; is a regulation of sperm capacitation; is a negative regulation of cell maturation; is a negative regulation of reproductive process
Regulates: negatively regulates sperm capacitation
Aspect: biological process
Evidence codes: IDA direct assay

Genes annotated directly (1):
- Spinkl (serine protease inhibitor, Kazal type-like): acts upstream of or within, IDA PMID:18715980
